Organism: Rattus norvegicus
Source: Gene Ontology annotations
Aspect: cellular component
Evidence codes: IDA direct assay; ISO sequence orthology

Genes annotated directly (5):
- Gabbr1: part of, IDA PMID:15304491
- Gabbr2: part of, ISO
- Gabra1: part of, IDA PMID:12930820
- Gabrb2: part of, IDA PMID:12930820
- Gabrg2: part of, IDA PMID:12930820

Further genes annotated to more specific terms (15):
Gabrd, Gabre, Gabrb1, Gabra5, Gabrr1, Gabrr3, Gabra3, Gabrb3, Gabra4, Gabrp, Gabrg3, Gabra2, Gabrg1, Gabrr2, Gabra6

GO term: GABA receptor complex
A protein complex which is capable of GABA receptor activity. Upon binding of gamma-aminobutyric acid (GABA) it transmits the signal from one side of the membrane to the other to initiate a change in cell activity. Major inhibitory receptor in vertebrate brain. Also found in other vertebrate tissues, invertebrates and possibly in plants. Effective benzodiazepine receptor.
Identifier: GO:1902710
Synonyms: gamma-aminobutyric acid receptor complex
Parent terms: is a signaling receptor complex
Child terms with annotated genes: GABA-A receptor complex (18); G protein-coupled GABA receptor complex (2)
